GO term: DNA N-glycosylase activity
Species: Macaca mulatta
Database: Gene Ontology annotations
Description: Catalysis of the removal of damaged bases by cleaving the N-C1' glycosidic bond between the target damaged DNA base and the deoxyribose sugar. The reaction releases a free base and leaves an apurinic/apyrimidinic (AP) site.
Identifier: GO:0019104
Synonyms: DNA glycosylase activity
Parent terms: is a hydrolase activity, hydrolyzing N-glycosyl compounds; is a catalytic activity, acting on DNA
Child terms with annotated genes: mismatch base pair DNA N-glycosylase activity (4); oxidized base lesion DNA N-glycosylase activity (3); alkylbase DNA N-glycosylase activity (1); deaminated base DNA N-glycosylase activity (3)
Aspect: molecular function
Evidence codes: IBA biological aspect of ancestor; IEA electronic annotation

Genes annotated directly (2):
- NEIL1 (nei like DNA glycosylase 1): enables, IBA; IEA
- NEIL3 (nei like DNA glycosylase 3): enables, IBA; IEA

Genes annotated directly: enables, IEA (5):
MPG, NEIL2, NTHL1, SMUG1, TDG

Further genes annotated to more specific terms (5):
UNG, PCNA, MUTYH, MBD4, OGG1
